Gene set: Lateral visual area, layer 6b
Species: Mus musculus
Database: Enrichr library Allen Brain Atlas
Set type: genes expressed above or below the brain average in a brain structure
Resource: http://www.brain-map.org/

Up-regulated or higher (301):
Trpt1, Gpr61, Abca8b, Fndc3a, Setd4, Rab20, Ccn1, Bace1, Riok3, Ros1, Csf3r, Sema3e, Crk, Atp6v1e2, Gng12, Tmbim4, Lrriq4, Slc8a1, Trappc2l, Rai14, Ankra2, Nr3c1, Gosr1, Birc2, Ddx19a,
Cdkn1a, Fhip1b, Lag3, Ncoa2, Slc35f1, C6ORF141, Mdfic, Gpr161, Nbea, Wdr33, Elf2, Satb1, Nub1, Taf9, Adam10, Hoxa5, Cntn1, Nfyb, Arhgap1, Pak5, Dtwd1, Tnpo3, Slc30a7, Cckbr, Cand2,
Naa20, Prkag2, Zfp560, ZNF226, Efhd2, Mrpl37, Abca3, Rpusd1, Ash1l, Khdrbs3, Cdh18, Lpcat3, Tle4, Rab26, Slx4, Creb3, Llgl2, Cldn23, Ntf5, Irf6, Arhgap25, Cnot7, C12ORF57, Slc4a10, Rerg,
Arhgap26, Rprd2, Lrrc56, Gng2, Nras, Erap1, Larp1, Sumo1, Sdk2, Cytl1, Ints3, Rell1, Ptcra, Polr1h, Adck1, Synj2, Rbm26, Rcan1, Podn, Irx6, Casp7, Ap2s1, Fuca2, Mns1, Pcf11,
Tut1, Lmbrd2, Nap1l3, Ptrh2, Pitx2, Grp, Cpt1c, Sh3bp1, Stard6, Baiap2l2, Lhfpl1, Myl4, Adam17, Mpdu1, Arfgap3, Ctnnb1, Lyar, Slc17a5, Epn2, Fem1a, Eif2ak3, Usp10, Mcm7, Spata24, Faf2,
Tctn3, Abhd14b, Xkr7, Tbx4, Rprm, F2rl1, Ubiad1, Tfpt, Prg2, Memo1, Eny2, Plaur, Hip1, Ckap2, B3galt2, Dnajc8, Golga1, Tmem38a, Arf4, Mkln1, Slc10a7, Ccn2, KIAA1751, Esrp1, Sarnp,
Hic1, Ca5b, Ssr4, Gpr21, Polr3h, Dpy30, Ppid, Xab2, Nudcd3, Siglecg, Aldh1b1, Tent2, Ubap2, Mios, Tmem9, Rgs3, Rrp15, Rcsd1, Zfp637, Zfp652, Cnot6, ZNF648, Mrps31, Thbs4, Slc35b1,
Dus1l, Ephb6, KIAA0226, Timm8b, Zdhhc9, Rbck1, Ltn1, Col4a4, Rdx, Rnf130, Pik3r5, Ssr2, Bnip3, Ubl5, Grpr, Gmpr2, Zfp281, Hs3st2, Pemt, Mov10l1, Col5a1, Ccdc86, Pstpip2, Rxfp1, Igsf21,
Sec16a, Usp36, Gpd2, Klk7, Zfp598, Ndst1, Birc3, Vkorc1l1, Hnrnpc, Pm20d1, Pbx2, Ykt6, Spry1, Glod4, Castor2, Elk3, Khdrbs2, Ddi2, Sh3bp4, Grem1, Akirin1, Thap2, Trpc5, Sphk2, Plxna2,
Prpf38a, Tbpl1, Alpk2, Zbtb33, Ifitm5, Jam3, Cd1d1, N4bp2l1, Stim1, Ddx25, Ushbp1, KIAA1804, Cidec, Camk1, Atp13a1, Cdrt4, Fam110d, Zfp593, Pacs1, Bmp8a, Sytl2, Klf5, Scn4a, Ccl19, Myo9b,
Trpc4ap, Cyb561d1, Extl1, Trim59, Cxcr4, Ferd3l, Crlf1, Lrrc8b, Gxylt2, Chsy3, Apbb1, Slc1a5, Cap1, Nrp1, Tbc1d24, Sh3gl3, Gbp6, Adamts4, Guk1, Zc3h14, Sh3rf1, Soat2, Grm3, C21ORF59, Psmc3,
Usp24, Dab2ip, Polr1d, Tanc2, Bmal1, Pdlim1, Ruvbl2, Twf2, Lima1, Katnal2, Scyl1, Bmp3, Hsd17b6, Anapc7, Slc35b3, Yme1l1, L3mbtl3, Fcho2, Rbm15b, Slc25a44, Tnnt3, Dbt, Rp9, Uncx, Phgdh,
Ess2

Down-regulated or lower (300):
Abcc12, Adamdec1, Adamtsl1, Adat1, Aldh16a1, Alpk3, Amacr, Angptl4, Ankdd1b, Ap2a1, Apool, Arrdc5, Art3, Art4, Asb10, Asf1a, Atp2c1, Bend3, Bmp6, Bpifa3, Bsnd, Btbd16, C11ORF53, C15ORF26, C16ORF52,
C1galt1, C1ORF210, C1qtnf3, C20ORF141, C2ORF61, C2ORF70, C3ORF52, C5ORF46, Cacna1c, Capn9, Ccl24, Ccnd3, Ccno, Cd302, Cdk5r1, Cdr2, Cela1, Cfd, Cftr, Chaf1a, Chpt1, Chst7, Cideb, Cma1, Cmklr2,
Cmpk2, Cmtm8, Col4a5, Col8a2, Cox16, Crebzf, Cryba2, Ctns, Cul7, Cyp1b1, CYP2C9, Dapl1, Derl3, Dhrs13, Dhrs9, Dnajb4, Dpy19l4, Dscc1, Dynlt2b, Dynlt5, Ebp, Eef1d, Elovl3, Enkur, Enox2,
Epyc, Eras, Exosc1, Exosc3, FAM127A, Fam184a, Fars2, Fbxo28, Fbxw10, Fcgbp, Fermt3, Fgf18, Fkbp9, Fmn1, Frrs1, Ftcd, Fxyd4, Galm, Ghdc, Gjb5, Gkap1, Glb1l, Gli1, Glra1, Gng7,
Golgb1, Golph3l, Gp1ba, Gpn3, Gpr119, Gpr183, Grap, Grm6, Gstcd, Gtpbp10, Guca1a, H1f8, Hacl1, Haus1, Haus4, Hdac10, Hemgn, Higd1a, Hnf4g, Hoxc9, Htr2b, Hvcn1, Hyal4, Il13ra1, Il17rc,
Il36b, Impg2, Isyna1, Itih5, Izumo1, Kcnh2, Kirrel2, Klk10, Klrg2, Krcc1, Kyat1, Lair1, Lamp2, Lars2, Lca5l, Leo1, Lgsn, Lingo4, Liph, LOC102723903, Lonp2, Lpar6, Lrat, Lrch1, Lrig1,
Lrrc14b, Lrrc20, Lysmd3, Macrod1, Map7d3, Mapk6, Ebf3, Marchf10, Marchf3, Mbd4, Mbl2, Mcm4, Cblif, Mmp3, Mrrf, Mthfd2, Mtm1, Mtss1, Naa30, Nalcn, Nanos3, Napepld, NAT6, Nfatc1, Ninl,
Nlrp3, Nos2, Nqo2, Nrip2, Nudcd2, Nxnl2, Oc90, Or10c1, Or2ag1, Or4n5, OR51T1, Or52b2, Or52l1, Ostc, Ovca2, P2ry1, Pabpc4, Pacrgl, Pah, Pank2, Pappa, Paqr6, Pax2, Pcbd1, Pcolce2,
Pdcd2l, Pdgfrl, Pdik1l, Pex3, Pi15, Pla1a, Plce1, Pld5, Plpp4, Poc1b, Pole3, Ppm1n, Ppp4c, Ppp4r1, Ppy, Prdm6, Prom2, Prrx2, Pttg1ip, Pym1, Rab3il1, Rad51ap1, Rasip1, Rbm27, Rec8,
REG1B, Rfc4, Rfx3, Rhoc, Ric8b, Rpl12, Sdc4, Serp1, Serping1, Serpinh1, Sftpc, Sh2d4a, She, Six6, Slc12a8, Slc25a32, Slc25a34, Slc26a5, Slc30a10, Slc33a2, Slc34a1, Slc35a3, Slc35e1, Slc39a12, Slc39a2,
Slc5a8, Slc6a14, Smpx, Sox13, Spmap2l, Steap3, STRA13, Styxl1, TAS2R40, TAS2R60, Tchp, Tcl1, Tespa1, Tgfbr1, Tktl1, Tmem17, Tmem53, Tmprss5, Tnfsf13b, Tnip3, Trim31, Trim36, Trim68, Trip11, Trnt1,
Trpm3, Tspan8, TSSK1B, Ttf2, Ttpa, Txnrd3, Ublcp1, Ugt2b5, Ung, Upk3b, Usp42, Vasp, Vcl, Wdr25, Zbp1, Zbtb49, Zbtb5, Zdhhc19, Zfp182, Zfp217, Zfp263, Zic5, ZNF205, Znrf4, Zscan10
